Disease: proximal symphalangism
Species: Homo sapiens
Database: GenCC gene-disease validity submissions
Identifier: MONDO:0008511

Genes (2):
- GDF5 (growth differentiation factor 5): supportive (autosomal dominant, Orphanet) PMID:16892395 PMID:18283415
- NOG (noggin): supportive (autosomal dominant, Orphanet) PMID:11846737 PMID:24326127
